Phenotype: convergent extension involved in neural plate elongation
Species: Danio rerio
Database: ZFIN single-gene phenotypes, by affected structure or process
Description: The process of directed cell movement in the neural plate resulting in tissue elongation via intercalation of adjacent cells in an epithelial sheet at the midline, leading to narrowing and lengthening of the neural plate.
Identifier: GO:0022007
Parent terms: is a convergent extension involved in gastrulation; is a convergent extension involved in organogenesis; part of neural plate elongation
Aspect: biological process

Genes whose perturbation gives this phenotype (10):
- wnt5b (wingless-type MMTV integration site family, member 5b): (disrupted) WT + MO1-wnt5b ZDB-PUB-111115-2
- grk5 (G protein-coupled receptor kinase 5): (disrupted) WT + MO1-grk5 ZDB-PUB-091023-18
- swap70b (switching B cell complex subunit SWAP70b): (disrupted) WT + MO4-swap70b ZDB-PUB-131122-18
- vangl2 (VANGL planar cell polarity protein 2): (process quality) vangl2<m209/m209> ZDB-PUB-180807-5
- dvl3a (dishevelled segment polarity protein 3a): (delayed) dvl3a<sdu16/sdu16> ZDB-PUB-180807-5
- cdh2 (cadherin 2, type 1, N-cadherin (neuronal)): (disrupted) cdh2<r210/r210> ZDB-PUB-071210-3; (disrupted) cdh2<m117/+> ZDB-PUB-071210-3; (disrupted) cdh2<p79emcf/p79emcf> ZDB-PUB-071210-3; 2 more
- dvl2 (dishevelled segment polarity protein 2): (delayed) dvl2<sdu15/sdu15> ZDB-PUB-180807-5
- lrp5 (low density lipoprotein receptor-related protein 5): (disrupted) WT + MO1-lrp5 ZDB-PUB-091023-18
- def6a (DEF6 guanine nucleotide exchange factor a): (disrupted) WT + MO2-def6a ZDB-PUB-111115-2
- pigp (phosphatidylinositol glycan anchor biosynthesis, class P): (process quality) WT + MO1-pigp ZDB-PUB-150114-1; (process quality) WT + MO2-pigp ZDB-PUB-150114-1; (process quality) WT + MO3-pigp ZDB-PUB-150114-1
